Organism: Homo sapiens
Source: miEAA, GO Annotations indirect mature

microRNAs (10):
hsa-miR-100-3p, hsa-miR-1180-5p, hsa-miR-1252-5p, hsa-miR-146b-5p, hsa-miR-199a-5p, hsa-miR-199b-5p, hsa-miR-3200-5p, hsa-miR-345-5p, hsa-miR-7114-3p, hsa-miR-8068

microRNA set: regulation of thyroid-stimulating hormone secretion (GO:2000612)
